Organism: Xenopus tropicalis
Source: Gene Ontology annotations
Aspect: biological process
Evidence codes: IBA biological aspect of ancestor

Genes annotated directly (1):
- dpyd (dihydropyrimidine dehydrogenase): involved in, IBA

GO term: uracil catabolic process
The chemical reactions and pathways resulting in the breakdown of uracil, 2,4-dioxopyrimidine, one of the pyrimidine bases occurring in RNA, but not in DNA.
Identifier: GO:0006212
Synonyms: uracil breakdown; uracil catabolism; uracil degradation
Parent terms: is a pyrimidine nucleobase catabolic process; is a uracil metabolic process
